meiotic spindle pole
Schizosaccharomyces pombe, Gene Ontology annotations

Either of the ends of a meiotic spindle, a spindle that forms as part of meiosis, where spindle microtubules are organized; usually contains a microtubule organizing center and accessory molecules, spindle microtubules and astral microtubules.

Identifier: GO:0090619
Parent terms: is a spindle pole; part of meiotic spindle
Aspect: cellular component
Evidence codes: EXP inferred from experiment; IDA direct assay

Genes annotated directly (10):
- sad1 (protein Sad1): is active in, EXP (existence overlaps meiotic M phase) PMID:34346498
- sec8 (exocyst complex subunit Exo4): is active in, IDA (existence overlaps meiosis II cell cycle phase) PMID:27630265
- klp2 (kinesin-14 family minus-end directed microtubule motor Klp2): is active in, IDA (existence overlaps meiosis I cell cycle phase) PMID:32327557
- syb1 (synaptobrevin family receptor): is active in, IDA (existence overlaps meiotic anaphase I) PMID:27630265
- ypt3 (Rab11 family GTPase Ypt3): is active in, IDA (existence overlaps meiotic anaphase I) PMID:27630265
- plo1 (Polo kinase Plo1): is active in, IDA (existence overlaps meiosis I cell cycle phase) PMID:20826461; IDA (existence overlaps meiosis II cell cycle phase) PMID:20826461
- sec2 (guanyl-nucleotide exchange factor Sec2): part of, IDA PMID:27630562
- cut7 (kinesin-5 family plus-end directed microtubule motor, bimC subfamily Cut7): is active in, IDA PMID:1538784; IDA (existence overlaps meiosis I cell cycle phase) PMID:32327557
- pkl1 (kinesin-14 family minus-end directed microtubule motor Pkl1): is active in, IDA (existence overlaps meiosis I cell cycle phase) PMID:32327557
- sid4 (SIN component scaffold protein Sid4): is active in, EXP (existence overlaps meiotic M phase) PMID:34346498
